GO term: kynureninase activity
Species: Mus musculus
Database: Gene Ontology annotations
Description: Catalysis of the reaction: L-kynurenine + H2O = anthranilate + L-alanine + H+. Also acts on 3'-hydroxykynurenine and some other (3-arylcarbonyl)- alanines.
Identifier: GO:0030429
Parent terms: is a hydrolase activity, acting on carbon-carbon bonds, in ketonic substances
Aspect: molecular function
Evidence codes: IBA biological aspect of ancestor; IDA direct assay; IEA electronic annotation; IMP mutant phenotype; ISO sequence orthology; ISS sequence or structural similarity

Genes annotated directly (1):
- Kynu (kynureninase): enables, IDA PMID:24189070; IMP (part of L-tryptophan catabolic process) PMID:28792876; IEA; ISS; 2 more
